# SEC13 (SEC13 homolog, nuclear pore and COPII component)

Organism: Homo sapiens
Source: ChIP-Atlas target genes
Method: ChIP-seq peaks within 1 kb of the transcription start site, averaged over public experiments; at most 1,000 genes are listed

Genes ranked by mean peak score (20):
MTRNR2L2, MTRNR2L8, VCPIP1, C8orf44-SGK3, RGPD2, RGPD1, ELOC, TBC1D10B, MYL11, TBC1D31, WBP2, UCKL1, NUMA1, LRTOMT, PHB1, WBP1L, RPGRIP1L, FTO, KATNB1, BMAL1
